GO Biological Process 2018
Organism: Drosophila melanogaster
Source: FlyEnrichr
Each entry lists genes annotated to a Gene Ontology biological process.

## aspartate family amino acid biosynthetic process (GO:0009067)
Genes: CG17486, Adi1, Got1, Plod, AsnS, CG7560, CG14882

## pyrimidine nucleobase biosynthetic process (GO:0019856)
Genes: r, r-l, Ak1, pyd3, su(r), Adk1, Dhod, CRMP

## positive regulation of lipid catabolic process (GO:0050996)
Genes: Lsd-1, Nprl3, Nprl2, Akh, foxo

## positive regulation of triglyceride metabolic process (GO:0090208)
Genes: Cnep1r2, Lsd-1, Nprl3, Nprl2, Akh, foxo, Dd

## positive regulation of response to external stimulus (GO:0032103)
Genes: chic, Archease, Akt, Imp, GILT1, GILT2, hemo

## regulation of axon regeneration (GO:0048679)
Genes: chic, Archease, Rtca, Akt, Pten, Imp

## negative regulation of peptide secretion (GO:0002792)
Genes: Fam92, PK1-R, Akt, Erk7, Cph, InR, Lst

## negative regulation of hormone secretion (GO:0046888)
Genes: PK1-R, Akt, Cph, InR, Lst

## regulation of peptide hormone secretion (GO:0090276)
Genes: PK1-R, Glut1, daw, Akt, Gbp1, Cph, InR, Lst

## digestive system development (GO:0055123)
Genes: srp, pnr, grn, GATAe, GATAd, IA-2, Alk, drm

## transepithelial transport (GO:0070633)
Genes: Capa, Alp4, cac, Ca-alpha1D, ClC-a

## renal filtration (GO:0097205)
Genes: Cdc42, Mec2, kirre, sns, Rac1, Amnionless, Cubn

## purine ribonucleotide transport (GO:0015868)
Genes: sll, sesB, Ant2, w, Papst2

## positive regulation of toll-like receptor signaling pathway (GO:0034123)
Genes: Pitslre, Herc4, Aos1, Uba2, Ubr3, Sumo, CG33223, ubl

## negative regulation of retinal cell programmed cell death (GO:0046671)
Genes: Apc, Diap1, norpA, ninaE, spi, Ras85D, Egfr, Galphaq

## synaptic vesicle transport along microtubule (GO:0099517)
Genes: Liprin-alpha, g, unc-104, Aplip1, DCTN1-p150

## regulation of cell motility (GO:2000145)
Genes: Rho1, PlexA, Arl1, PlexB, Rab1, sima, Evi5

## peptidyl-arginine modification (GO:0018195)
Genes: Art3, Art2, csul, Art9, Art7, Art6

## regulation of blood circulation (GO:1903522)
Genes: amn, pain, Shab, pre-mod(mdg4)-AD, for, eag, how, AstC

## positive regulation of chromatin assembly or disassembly (GO:0045799)
Genes: Su(var)3-7, Stat92E, mle, Bap60, hop, pgc, cal1, Atf-2

## positive regulation of oogenesis (GO:1905881)
Genes: Pi3K59F, Atg1, E2f1, bsk, Dp, puc, peb, Atg13

## maintenance of gastrointestinal epithelium (GO:0030277)
Genes: Col4a1, upd1, Atg1, Atg17, Atg9, upd2, Atg13, upd3

## lipoprotein biosynthetic process (GO:0042158)
Genes: CG11975, Atg16, por, Atg18a, Atg18b, Atg7

## glandular epithelial cell differentiation (GO:0002067)
Genes: Atg16, GATAe, Tsc1, ttk, Rab19, sina, phyl, sc

## regulation of immune effector process (GO:0002697)
Genes: Rm62, Toll-7, me31B, Traf6, Atg18a, CG10333, Atg7, G9a

## C-terminal protein amino acid modification (GO:0018410)
Genes: CG3793, Atg4a, Atg7, Atg12, Atg5

## regulation of protein modification by small protein conjugation or removal (GO:1903320)
Genes: car, bchs, CSN8, Atg8a, rb

## regulation of transcription of nuclear large rRNA transcript from RNA polymerase I promoter (GO:1901836)
Genes: rept, udd, TAF1C-like, TAF1B, nclb, Rpt4, BHD

## positive regulation of posttranscriptional gene silencing (GO:0060148)
Genes: DCP1, Sdc, dom, CRIF, Taf11, jub, gpp, Bap55

## cellular response to sterol (GO:0036315)
Genes: usp, Nup98-96, Sgs3, Blimp-1, Utx, MED27, Lpt, br

## cellular response to ketone (GO:1901655)
Genes: usp, Nup98-96, Sgs3, Blimp-1, Utx, MED27, Lpt, br

## non-recombinational repair (GO:0000726)
Genes: RecQ5, Ku80, Blm, Irbp, mei-41, Snm1, PolA1, EndoGI

## peptidyl-glutamic acid modification (GO:0018200)
Genes: TTLL3B, TTLL3A, Ttc30, GC, vnc, Bug22

## L-alpha-amino acid transmembrane transport (GO:1902475)
Genes: slif, JhI-21, CG5535, mnd, CD98hc, CG7255

## ribonucleoprotein complex subunit organization (GO:0071826)
Genes: Gem3, Smn, Gem2, RpL38, CG10055

## isoprenoid metabolic process (GO:0006720)
Genes: Pmvk, qless, Idi, Hmgcr, Mvk

## branched-chain amino acid metabolic process (GO:0009081)
Genes: Bcat, BckdhB, BckdhA, Hmgcl, CG17896

## intracellular protein transmembrane transport (GO:0065002)
Genes: Srp9, Grp170, Trp1, Sec61alpha, Sil1, Srp72, Sec61beta, Srp19

## negative regulation of cellular response to transforming growth factor beta stimulus (GO:1903845)
Genes: CG10459, Dad, sax, sog, brk, Snoo, fuss

## macromolecule catabolic process (GO:0009057)
Genes: O-fut1, fzy, Cul1, IKKbeta, Cul6, ClpX, fzr, key

